Organism: Homo sapiens
Source: Enrichr library PFOCR Pathways 2023
Set type: genes read from a pathway figure of a published paper
Resource: https://pfocr.wikipathways.org/

Genes (14):
IRF3, IRF7, IRF9, MAVS, MYD88, STAT2, TIRAP, TLR3, TLR4, TLR7, TLR8, TLR9, TRAF6, TYK2

Gene set: PMC7231083 F1
Study: PMC7231083
